Organism: Homo sapiens
Source: Harmonizome dataset HMDB Metabolites of Enzymes
Set type: metabolite
Association: protein-metabolite associations by manual literature curation
Measurement: association by literature curation

Genes (34):
- APOA1 (apolipoprotein A1)
- LPL (lipoprotein lipase)
- CPT1B (carnitine palmitoyltransferase 1B)
- APOA4 (apolipoprotein A4)
- PNLIPRP1 (pancreatic lipase related protein 1)
- CPT1A (carnitine palmitoyltransferase 1A)
- LIPF (lipase F, gastric type)
- LIPG (lipase G, endothelial type)
- APOC3 (apolipoprotein C3)
- CETP (cholesteryl ester transfer protein)
- PLB1 (phospholipase B1)
- CPT2 (carnitine palmitoyltransferase 2)
- DGAT1 (diacylglycerol O-acyltransferase 1)
- LIPE (lipase E, hormone sensitive type)
- LIPA (lipase A, lysosomal acid type)
- APOA5 (apolipoprotein A5)
- PNLIP (pancreatic lipase)
- MOGAT1 (monoacylglycerol O-acyltransferase 1)
- CD36 (CD36 molecule (CD36 blood group))
- CEL (carboxyl ester lipase)
- MGLL (monoglyceride lipase)
- MTTP (microsomal triglyceride transfer protein)
- MOGAT3 (monoacylglycerol O-acyltransferase 3)
- P4HB (prolyl 4-hydroxylase subunit beta)
- DGAT2 (diacylglycerol O-acyltransferase 2)
- SLC27A1 (solute carrier family 27 member 1)
- APOB (apolipoprotein B)
- LIPC (lipase C, hepatic type)
- APOE (apolipoprotein E)
- CES1 (carboxylesterase 1)
- PNPLA3 (patatin like domain 3, 1-acylglycerol-3-phosphate O-acyltransferase)
- PNLIPRP2 (pancreatic lipase related protein 2 (gene/pseudogene))
- MOGAT2 (monoacylglycerol O-acyltransferase 2)
- PNPLA4 (patatin like domain 4, phospholipase and triacylglycerol lipase)

Set: TG(18:3(6Z,9Z,12Z)/20:3n6/o-18:0)
Link: http://www.hmdb.ca/metabolites/HMDB53110
